# abnormal sodium ion homeostasis

Organism: Mus musculus
Source: Mouse Genome Informatics, Mammalian Phenotype annotations of single-gene genotypes

anomaly in the processes involved in the maintenance of an internal equilibrium of sodium ions within the body or between a cell and its external environment

Genes whose perturbation gives this phenotype (2):
- Abcb4 (ATP-binding cassette, sub-family B member 4): Abcb4<tm1Bor>/Abcb4<tm1Bor> PMID:21292027
- Emc10 (ER membrane protein complex subunit 10): Emc10<tm1.2Smoc>/Emc10<tm1.2Smoc> PMID:29659949

Further genes annotated to more specific terms (243):
Smoc2, Brms1, Zfp341, Cyp4a10, Svep1, Cltrn, Ush1c, Tbc1d4, Camkmt, Pcsk4, Drd2, Sorbs2, Nacad, Kcnj1, Bbs7, Ube2m, Baz2a, Irf8, Cyp11a1, Ppp1r26, Ccdc18, Spp1, Cd84, Trim9, Slc4a11,
Syn3, Myo7a, Cdca5, H1f10, Cybb, Cacna2d3, Snapin, Dipk1a, Ermp1, Nr3c2, Pou3f3, Adamts1, Dnajc14, Trappc9, Hsf2, Ccdc57, Ing4, Tex101, Slc26a3, Upk2, Vav3, Kcne1, Tfcp2l1, Aadacl4, Ulk3,
Nmrk2, Mdk, Hsd11b2, Dhx30, Scel, Slc5a2, Dusp4, Mmp13, Abca16, Macir, Agtr2, Elk4, Rab5a, Tgfb1, Cldn2, Wnk4, Rnf10, Polr2h, Timm22, Camsap3, Herc1, Slc12a1, Mocs2, Myo7b, Bbs4,
Farsa, Scnn1g, Mas1, Slc38a10, Gmnc, Usp15, Abcg2, Trarg1, Dnajb12, Lsm1, Clcnkb, Dntt, Akr1b1, Ncald, Cybc1, Slc24a5, Actr8, Fkbp9, Gys2, Cdh4, Adcy6, Wdr62, Col4a4, Tenm4, Mpv17,
Duoxa2, Vdr, Umod, Mrps25, Ca7, Dcx, Stub1, Nfat5, Sgk1, Vsig4, Carf, Chn1, Niban1, Slc8a3, Nppa, Tmem151b, Kcnk5, Unc80, Fam53b, Ptger1, Cep295nl, Abcg8, Slc29a3, cri, Ajap1,
Hycc1, Gjd4, Htr7, Kcnj10, Espnl, Txnip, Slc35f5, Sptssa, Syce1l, Ceacam16, Dnaja1, Slc6a3, Gena383, Nfkb1, Ghr, Cbx6, Drd3, Cyrib, Mlx, Wnk1, Exoc4, Stk39, Slco1b2, Agt, Dlg4,
Pla2g4f, Slc4a4, Sesn3, Rps6kl1, Sox18, Masp1, Hspa4l, Entpd1, Bach1, Resp18, Pigh, Ifnl3, Ydjc, Zbtb4, Slc2a9, Bsnd, Prep, Ndfip2, Rxfp2, Clcn2, Cyp2c23, Cfap36, F2r, Scnn1b, Ap4e1,
Sdha, Moxd1, Grin2d, Elof1, Bms1, Nedd4l, urehr1, Nfatc4, Rab40c, Ndufa8, Ndufs1, Cast, Cldn7, Gimap6, Fam185a, Chek2, Aqp1, Dpy30, Jam2, Cldn13, Krt77, Cers5, Dnaaf2, Wwox, Slc1a1,
Zbtb32, Fam186b, Rnf25, Rab20, Tmprss15, Vav2, Kif1b, Bbs10, Sctr, Sik3, Prdm8, Myl12b, Cldn17, Cdh23, Fam161a, Tsc22d3, Mybbp1a, Plet1, Asb5, Slc12a3, Il24, Art1, Gar1, Coq6, Anxa6,
A1cf, Lin7c, Fdxacb1, Mmut, Htr1f, 4921509C19Rik, Dync1i2, Cyb5d1, C9, Atrip, Itga8, Pnmt, Gad2, Cldn19, Avpr2, Fbxo7, Cyb5d2, Guca2b

Identifier: MP:0011977
Parent terms: is a abnormal ion homeostasis
Child terms with annotated genes: abnormal renal sodium reabsorption (4); abnormal sodium level (241)
